Organism: Bos taurus
Source: Gene Ontology annotations
Aspect: cellular component
Evidence codes: IBA biological aspect of ancestor; IEA electronic annotation

Genes annotated directly (3):
- LCP2 (lymphocyte cytosolic protein 2): part of, IEA
- LAT (linker for activation of T cells): part of, IBA
- A0AAA9S9T4: part of, IEA

GO term: TCR signalosome
A multi-protein complex containing at least the T-cell receptor complex and the LAT (linker for activation of T cells) scaffold protein. Also contains a variety of signaling proteins including co-receptors, kinases, phosphatases and adaptors such as CD8. Connects events on the plasma membrane to distal signaling cascades to ultimately modulate T cell biology.
Identifier: GO:0036398
Synonyms: LAT signalosome; linker for activation of T cells signalosome
Parent terms: is a protein-containing complex
